Organism: Homo sapiens
Source: Harmonizome dataset GeneSigDB Published Gene Signatures
Set type: PubMedID
Association: gene-PubMedID associations by PubMedID of publication reporting gene signature
Measurement: association by data aggregation

Genes (27):
ARG1, C1QA, CCL11, CCL8, CDKN1C, CHIA, CRCT1, CTSK, CTSS, DCN, EPRS1, ESD, FBP1, FCGBP, FCGR2B, GATM, IL33R, ITGAX, MMP12, MUC5AC, NR2F6, NUPR1, PIGR, RETNLB, S100A8,
SCIN, TFF2

Gene list: 19249085-TableE2
Study: PMID:19249085
Link: http://genesigdb.org/genesigdb/signaturedetail.jsp?signatureId=19249085-TableE2
